Organism: Homo sapiens
Source: Probes & Drugs

Targets (8):
- HPGD (15-hydroxyprostaglandin dehydrogenase): biochemical pActivity 4.55
- MEN1 (menin 1): biochemical pActivity 4.9
- FFP: biochemical pActivity 4.25
- KMT2A (lysine methyltransferase 2A): biochemical pActivity 4.9
- LMNA (lamin A/C): biochemical pActivity 8.0
- MAPT (microtubule associated protein tau): biochemical pActivity 4.8
- NPC1 (NPC intracellular cholesterol transporter 1): biochemical pActivity 5.5
- ALDH1A1 (aldehyde dehydrogenase 1 family member A1): biochemical pActivity 4.4

Compound: PD231869
